Organism: Homo sapiens
Source: Enrichr library Rare Diseases GeneRIF ARCHS4 Predictions
Set type: genes associated with a disease
Resource: https://www.ncbi.nlm.nih.gov/gene/about-generif

Genes (200):
CACNA1S, PML, SMCO1, MYOM3, NT5C1A, SRC, WI2-1896O14.1, RTN2, MYO18A, ENO3, NPY6RP, TPM2, KIF1C, CD40, PERM1, TRIM63, ABRA, LRRC39, TRDN, TCEA3, ANKRD23, KCNQ1, UCP3, AMPD1, SYNPO2L,
EHD1, PPP1R3A, TMOD4, HJV, TNNT3, ASB11, MYH7, TNNC2, BCL3, ACTN2, MYOZ1, NUCB1, OGFR, ATP2A1, TXLNB, SNTA1, TCAP, TNNC1, SHISA4, ALPK3, KLHL31, FABP3, SLN, HSPB7, TNNI2,
ANKRD2, USP13, SLC25A4, TNIP1, TTN, SCN4A, SLAMF7, RBM24, YIPF7, PPP1R3C, COX6A2, PYGM, CMYA5, TOM1, UNC45B, MYADML2, NEB, FITM1, STYXL2, OGDH, AKT1S1, AC013461.1, MYOM2, MYL3, XIRP1,
LRRC2, PTP4A3, GYS1, KCNJ12, ZC3H12A, RYR1, MYL1, JPH2, ASB2, PDE4DIP, HSPB6, GPD1L, CYP17A1, SMTNL1, MYBPC1, TMEM38A, CKM, CLCN7, RNH1, PACSIN3, NFKB1, MYOT, MACROD1, RPL7P3, S100A1,
ARHGAP31, ACTN3, SRL, MAPKAPK2, TNNT1, SLC41A1, SYNPO, MYF6, HRC, MYLK2, RAD23A, FBP2, APOBEC2, PLEKHM2, NFKB2, MFN2, SVIL, CH17-472G23.4, ADSS1, SMTNL2, ICAM1, MB, MYPN, DCAF6, RP11-766F14.2,
ACO2, TRIP10, SYPL2, STAC3, TNFSF9, OBSCN, COQ8A, RRAD, TPCN1, CLIC5, RPL3L, SGCA, IL27, TMEM52, C10orf71, MYH2, SPEG, LDB3, SMYD1, ACTA1, DHRS7C, OPTN, MSC, HSPB8, CKMT2,
KLHL40, KLHL38, XIRP2, MAN2B1, LMOD2, ADPRHL1, ASB10, NFE2L1, PLPP7, PPDPFL, SGCG, ACADVL, DUSP13B, CORO6, PGM1, PROB1, MYOZ2, SMPX, PIM3, FBXO40, SDF4, MYOM1, MYO18B, FHL1, KLHL41,
TRAF1, FHL3, PRKACA, IDH2, PGAM2, TICAM1, CSRP3, TRIM54, ABCD1, CHMP4B, ESRRA, FHOD1, MYBPC2, LDHD, HHATL, NRAP, FYCO1, PEBP4, SH3BGR, CA3, SPHK1, DES, PDLIM3, GRAMD1A, LRRC14B

Gene set: Cardiospasm
